Set: mir30a5p
Species: Homo sapiens
Database: Harmonizome dataset GeneRIF Biological Term Annotations
Set type: biological term
Association: gene-biological term associations from literature-supported statements describing functions of genes
Measurement: association by literature curation

Genes (7):
CD99 DKK1 DTL EWSR1 MIR30A PRDM1 SEPTIN7
